# 16547502-Table1

Organism: Homo sapiens
Source: Harmonizome dataset GeneSigDB Published Gene Signatures
Set type: PubMedID
Association: gene-PubMedID associations by PubMedID of publication reporting gene signature
Measurement: association by data aggregation

Genes (25):
AKAP12 AKR1C1 ALDOC ANXA1 CCL2 CDK2AP1 CEACAM6 CLIC1 ELF3 FBN1 FN1 FXYD3 IGFBP3 IGFBP5 KCNE3 KRT19 MATR3 MEST MTHFD2 MYO5B PLCL1 S100A11 SET TFF3 TRIM29

Study: PMID:16547502
Link: http://genesigdb.org/genesigdb/signaturedetail.jsp?signatureId=16547502-Table1
